microRNA set: GO0060231 mesenchymal to epithelial transition
Species: Mus musculus
Database: miEAA, miRWalk GO mature

microRNAs (1):
mmu-miR-124-3p
